immunodeficiency 16
Rattus norvegicus, Rat Genome Database disease ontology annotations

A combined T cell and B cell immunodeficiency characterized by classic Kaposi sarcoma of childhood, poor T-cell recall immune responses, and decrease in the proportion of circulating memory B cells that has material basis in homozygous or compound heterozygous mutation in the TNFRSF4 gene on chromosome 1p36.33.

Identifier: DOID:0111935
Synonyms: combined immunodeficiency due to OX40 deficiency; combined immunodeficiency with childhood-onset Kaposi sarcoma; combined immunodeficiency with impaired immunity to HHV-8; combined immunodeficiency with impaired immunity to human herpes virus 8; IMD16; OX40 deficiency
Parent terms: is a autosomal recessive disease; is a combined T cell and B cell immunodeficiency
Evidence codes: ISO sequence orthology

Genes annotated directly (1):
- Tnfrsf4 (TNF receptor superfamily member 4): ISO from OMIM; ISO from ClinVar PMID:16199547
